Organism: Saccharomyces cerevisiae S288C
Source: Gene Ontology annotations
Aspect: molecular function
Evidence codes: IBA biological aspect of ancestor; IDA direct assay; IEA electronic annotation

Genes annotated directly (2):
- UTR1: enables, IDA PMID:11425472; IEA; IBA
- YEF1: enables, IDA PMID:15978040; IBA; IEA

GO term: NAD+ kinase activity
Catalysis of the reaction: ATP + NAD+ = ADP + H+ + NADP+.
Identifier: GO:0003951
Synonyms: NAD kinase activity
Parent terms: is a kinase activity; is a phosphotransferase activity, alcohol group as acceptor
